# glutamyl-tRNA(Gln) amidotransferase complex

Organism: Macaca mulatta
Source: Gene Ontology annotations
Aspect: cellular component
Evidence codes: IBA biological aspect of ancestor; IEA electronic annotation

A protein complex that possesses glutamyl-tRNA(Gln) amidotransferase activity, and therefore creates Gln-tRNA by amidating Glu-tRNA; usually composed of 3 subunits: A, B, and C. Note that the C subunit may not be required in all organisms.

Genes annotated directly (3):
- GATB (glutamyl-tRNA amidotransferase subunit B): part of, IEA; IBA
- GATC (glutamyl-tRNA amidotransferase subunit C): part of, IBA; IEA
- QRSL1 (glutaminyl-tRNA amidotransferase subunit QRSL1): part of, IBA; IEA

Identifier: GO:0030956
Parent terms: is a intracellular protein-containing complex; is a catalytic complex
